Organism: Caenorhabditis elegans
Source: Gene Ontology annotations
Aspect: biological process
Evidence codes: IMP mutant phenotype

Genes annotated directly (4):
- pde-6 (Phosphodiesterase;putative 3',5'-cyclic phosphodiesterase pde-6): involved in, IMP PMID:22887816
- kin-2 (cAMP-dependent protein kinase regulatory subunit): involved in, IMP PMID:16824915
- ceh-18 (Homeobox protein ceh-18;POU domain protein): involved in, IMP PMID:7958868
- egrh-1 (Early growth response factor homolog 1): involved in, IMP PMID:20736289

Further genes annotated to more specific terms (3):
oma-1, oma-2, wee-1.3

GO term: negative regulation of oocyte maturation
Any process that stops, prevents or reduces the frequency, rate or extent of oocyte maturation.
Identifier: GO:1900194
Synonyms: down regulation of oocyte maturation; down-regulation of oocyte maturation; downregulation of oocyte maturation
Parent terms: is a regulation of oocyte maturation; is a negative regulation of cell maturation; is a negative regulation of reproductive process
Regulates: negatively regulates oocyte maturation
Child terms with annotated genes: negative regulation of meiotic cell cycle process involved in oocyte maturation (3)
